Curated Gene Ontology annotations of one organism
Evidence codes: EXP inferred from experiment; ISS sequence or structural similarity

cytoplasm (cellular component, GO:0005737)
- gvpN (Gas vesicle ATPase GvpN): located in, ISS

gas vesicle (cellular component, GO:0031411)
- gvpJ (Gas vesicle protein J): located in, ISS
- gvpF (Gas vesicle protein F): located in, ISS
- gvpC (Gas vesicle protein C): located in, EXP PMID:1510555; located in, EXP PMID:3141741; located in, EXP PMID:8254305
- gvpN: located in, ISS

gas vesicle shell (cellular component, GO:0033172)
- gvpA (Gas vesicle protein A): located in, EXP PMID:14695294; located in, EXP PMID:184286; located in, EXP PMID:9172769

Organism: Dolichospermum flos-aquae
